PFOCR Pathways 2023
Organism: Homo sapiens
Source: Enrichr
Each entry lists genes read from a pathway figure of a published paper.

MALL, MAGI1, CBX4, ADRM1, TUBB3, SLC1A1, PCGF2, TUBG1 (PMC3251560 F8)
EDA, MAL, RPE, PGP, CIT, PTS (PMC3251776 F6)
ENDOG, CASP9, DIABLO, BAD, XIAP, BAX, CASP3 (PMC3252742 F4)
CASP9, XIAP, FAS, BCL2, BAX, CASP3, BID (PMC3252833 F1)
HSD3B1, CYP11A1, CYP11B2, HSD3B2, STAR, CYP11B1 (PMC3253327 F1)
C1QB, ABCA1, AXL, UCP2, CD36, MERTK, MFGE8 (PMC3254670 F1)
MTCH2, XIAP, FAS, BAX, FADD, BID (PMC4037911 F1)
TIGAR, ENO1B, GAPDH-PS15, ENO1, F2, GAPDH (PMC3270265 F3)
FECH, ALAD, ADGB, RSAD1, NGB (PMC7034838 F3)
RHEB, CTNNB1, MYC, CTNNA1, RAC1, GRB2, EGFR (PMC6121264 F6)
KLF13, CD4, KLF10, KLF4, KLF3, KLF2 (PMC3257580 F1)
CYLD, IL10, STAT3, BCL3, TNF (PMC3258214 F1)
SMAD3, SMAD2, BMPR2, SMAD5, SMAD1, SMAD7, SMAD6 (PMC3258560 F1)
FASN, STAT3, MAK, MYC, PTEN, MTOR, EGFR (PMC8039382 F2)
GAL, BAD, STAT3, SPHK1, BAX (PMC3259192 F2)
GPX1, G6PD, G6PDX, ATM, IGF1, IGF1R (PMC3259275 F2)
RHEB, IRS2, MLST8, IGF1, TSC2, RICTOR, DEPTOR, MTOR (PMC3380573 F1)
CXCL10, MYD88, IRF3, TLR9, TLR7, TLR3 (PMC3260548 F1)
BAD, MITF, BAX, PTEN, BMF, MCL1 (PMC3260552 F4)
SRC, RHEB, BAD, MTOR, EGFR, SHE, MDM2 (PMC3260807 F2)
PDCD10, CDH5, STK24, STK25, KRIT1 (PMC3260921 F2)
SOX2, IL6, CCND1, MYC, KLF4, CD44 (PMC3261582 F1)
ACD, POR, RPIA, GATB, RPE, FADD (PMC3261843 F6)
MYD88, BCR, TRAF6, BCL10, TLR4, RELB, MALT1 (PMC3262331 F2)
MYD88, BCL10, RAC1, VAV1, MALT1 (PMC3262331 F3)
SRC, PRLR, PRL, PTEN, PDK1, JAK2 (PMC3262999 F1)
APC, SMO, MAML1, MYC, CD44 (PMC3263309 F1)
CREBBP, FABP7, STAT3, VHL, PGK1, EIF4E (PMC3263503 F8)
VHL, CUL2, TGFA, RBX1-PS, EGFR, RBX1 (PMC3263689 F2)
FLCN, BAD, PTEN, TSC2, FNIP2, FNIP1 (PMC3263689 F5)
INS2, IGF2R, IGF1, IGF2, INS, IGF1R (PMC3264680 F3)
RHEB, STRADA, TSC2, TSC1, MTOR (PMC3265661 F1)
ROCK1, ROCK2, LIMK2, CASP3, ECT2, RHOC (PMC3265777 F2)
EGF, BAD, PTEN, TGFA, KRAS (PMC3266027 F1)
APAF1, E2F1, E2F2, CDK1, E2F3, SKP2 (PMC3266776 F2)
ATM, TSC2, TSC1, PRIMA1, ITCH, MTOR, PIN1, MDM2 (PMC3267157 F2)
HDAC3, PPARA, PDHA1, UCP2, PTEN, SIRT1, SIRT2 (PMC7140515 F1)
MAP2K4, PTEN, NRF1, IGF1, IGF1R, COQ7 (PMC3269020 F1)
SP1, BCL2, IGF1, SIRT1, IGF1R (PMC3269020 F3)
RHEB, PTEN, TSC2, PDK1, PDK2 (PMC3269021 F8)
